autosomal recessive intellectual developmental disorder 84
Homo sapiens, Rat Genome Database disease ontology annotations

An autosomal recessive intellectual developmental disorder that is characterized by developmental delay, short stature, and dysmorphic facial features and that has material basis in homozygous mutation in the SGSM3 gene on chromosome 22q13.1.

Identifier: DOID:0061387
Synonyms: MRT84
Parent terms: is a autosomal recessive intellectual developmental disorder
Evidence codes: IAGP association of genotype and phenotype

Genes annotated directly (1):
- SGSM3 (small G protein signaling modulator 3): IAGP from ClinVar; IAGP from OMIM; IAGP from ClinVar PMID:25741868
